Organism: Homo sapiens
Source: miEAA, miRPathDB GO Biological process mature

microRNAs (43):
- hsa-let-7b-5p
- hsa-miR-101-3p
- hsa-miR-106a-5p
- hsa-miR-1179
- hsa-miR-130a-3p
- hsa-miR-130b-3p
- hsa-miR-138-5p
- hsa-miR-141-3p
- hsa-miR-144-3p
- hsa-miR-145-5p
- hsa-miR-153-3p
- hsa-miR-15a-5p
- hsa-miR-15b-5p
- hsa-miR-17-5p
- hsa-miR-181a-5p
- hsa-miR-18a-5p
- hsa-miR-195-5p
- hsa-miR-196a-5p
- hsa-miR-199a-3p
- hsa-miR-199a-5p
- hsa-miR-200a-3p
- hsa-miR-200c-5p
- hsa-miR-203a-5p
- hsa-miR-205-5p
- hsa-miR-206
- hsa-miR-22-3p
- hsa-miR-24-3p
- hsa-miR-27a-3p
- hsa-miR-27b-3p
- hsa-miR-29a-3p
- hsa-miR-29b-3p
- hsa-miR-30a-5p
- hsa-miR-34a-5p
- hsa-miR-34c-5p
- hsa-miR-488-5p
- hsa-miR-497-5p
- hsa-miR-518c-3p
- hsa-miR-6749-5p
- hsa-miR-708-5p
- hsa-miR-9-3p
- hsa-miR-9-5p
- hsa-miR-92a-1-5p
- hsa-miR-92a-3p

microRNA set: transcription initiation from RNA polymerase II promoter
